Organism: Macaca mulatta
Source: Gene Ontology annotations
Aspect: biological process
Evidence codes: IBA biological aspect of ancestor; IEA electronic annotation

Genes annotated directly (4):
- SIRT7 (sirtuin 7): involved in, IBA; IEA
- HPF1 (histone PARylation factor 1): involved in, IEA; IBA
- TRRAP (transformation/transcription domain associated protein): involved in, IBA
- UIMC1 (ubiquitin interaction motif containing 1): involved in, IBA; IEA

Genes annotated directly: involved in, IEA (18):
BRCC3, KAT5, RNF168, ASF1A, PHF1, CTPS1, APLF, HDAC3, USP3, EP300, PARP2, SIRT1, UBR5, PCNA, HDGFL2, BABAM1, USP51, DTX3L

GO term: DNA repair-dependent chromatin remodeling
A chromatin remodeling process that allows DNA repair enzyme to access genomic DNA and repair DNA lesions.
Identifier: GO:0140861
Synonyms: DNA damage-dependent chromatin remodelling
Parent terms: is a chromatin remodeling; part of DNA damage response
